Set: protein phosphatase 2A binding (GO:0051721)
Species: Caenorhabditis elegans
Database: WormEnrichr library GO Molecular Function GeneRIF Predicted zscore
Set type: genes predicted for the term from their co-expression with genes already linked to it

Genes (200):
act-2, alg-5, ani-1, aph-1, apr-1, ari-1.4, B0205.9, bath-42, C08F8.3, C18F10.7, C27C12.3, C37C3.9, C49F5.3, C49F5.6, C50B6.3, C50E3.12, C50E3.5, capg-2, cdc-25.1, cdk-1, cec-3, chtl-1, clec-87, clec-91, cpb-3,
cpna-3, crml-1, cyb-2.2, dcap-2, ddx-17, deps-1, dnj-5, dpf-3, drp-1, dsh-2, dut-1, dvc-1, eco-1, edc-3, efl-1, eif-2A, ekl-5, ent-1, era-1, ergo-1, eri-1, F02E8.4, F09G2.8, F10E9.3, F14D7.2,
F14H3.5, F14H3.6, F18A1.7, F23D12.2, F23F1.5, F26A1.1, F26G5.1, F30F8.1, F31F6.2, F33E11.3, F40F8.11, F40G12.11, F41G3.6, F46B6.5, F48A11.4, F55A12.5, fbxa-170, fbxl-2, fsn-1, fzy-1, gad-1, gld-3, glp-1, gna-2, gon-14,
gpd-1, hda-1, hil-4, hil-5, hsr-9, icp-1, ifet-1, ify-1, imb-2, imp-1, ints-7, inx-14, isw-1, K02F6.7, K03B4.2, K09E3.7, lag-1, larp-5, lex-1, lin-53, lmd-3, lmn-1, lrr-1, mans-4, mbtr-1,
mcm-10, mcm-2, mcm-3, mcm-4, mcm-6, mcm-7, meg-1, meg-2, meg-3, meg-4, mes-1, mex-1, mex-6, mig-5, mip-2, nasp-2, nemp-1, nop-1, npp-10, npp-19, npp-22, npp-23, npp-8, ntl-2.2, oef-1,
oma-2, orc-1, orc-4, paa-1, pash-1, patr-1, pcn-1, pgap-1, picc-1, plk-1, pold-1, pos-1, ptr-2, puf-5, puf-6, puf-7, pup-2, R05G9.3, rcor-1, rgs-8.1, rgs-8.2, rif-1.1, rnr-1, rpa-1, rpn-9,
rpt-2, samp-1, sel-10, set-4, skpt-1, slc-17.2, snpc-1.1, spd-2, spn-4, spt-16, srgp-1, sumv-1, sun-1, sur-2, swsn-2.2, T04D3.5, T05F1.2, T09B9.1, tba-1, tba-2, tbb-1, tbg-1, tbp-1, tcab-1, tim-1,
tlk-1, trcs-1, trcs-2, tsp-12, ubc-25, ubq-1, ulp-2, usip-1, usp-14, vps-39, W03C9.2, W06B4.1, wdr-5.1, wee-1.3, Y106G6H.6, Y18D10A.11, Y24F12A.1, Y67H2A.10, Y69A2AR.1, Y77E11A.7, ZC308.4, ZC53.1, zen-4, zif-1, zyg-12
